Organism: Homo sapiens
Source: MSigDB 2026.2.Hs, GO cellular component

Members (6):
TIMM8B TIMM13 TIMM10B TIMM10 TIMM9 TIMM8A

Set: GOCC_MITOCHONDRIAL_INTERMEMBRANE_SPACE_CHAPERONE_COMPLEX
mitochondrial intermembrane space chaperone complex
Exact source: GO:0042719
